Organism: Homo sapiens
Source: DisGeNET, all sources
Class: Disease or Syndrome

Score below 0.1, mostly text-mined (14):
CRK MAPK14 EDN1 MAPK1 RELA SYT1 TNF AIMP2 GRAP2 AHSA1 RNF19A POLDIP2 GORASP1 WNK1

Disease: Stress ulcer
UMLS: C2741638
